Gene list: 20418243-SuppTable1b
Species: Homo sapiens
Database: Harmonizome dataset GeneSigDB Published Gene Signatures
Study: PMID:20418243
Link: http://genesigdb.org/genesigdb/signaturedetail.jsp?signatureId=20418243-SuppTable1b
Set type: PubMedID
Association: gene-PubMedID associations by PubMedID of publication reporting gene signature
Measurement: association by data aggregation

Genes (33):
- AP2B1 (adaptor related protein complex 2 subunit beta 1)
- ATIC (5-aminoimidazole-4-carboxamide ribonucleotide formyltransferase/IMP cyclohydrolase)
- BMI1 (BMI1 proto-oncogene, polycomb ring finger)
- BZW2 (basic leucine zipper and W2 domains 2)
- CCT3 (chaperonin containing TCP1 subunit 3)
- CD74 (CD74 molecule)
- CEP70 (centrosomal protein 70)
- COMT (catechol-O-methyltransferase)
- DARS1 (aspartyl-tRNA synthetase 1)
- EDF1 (endothelial differentiation related factor 1)
- ESD (esterase D)
- GANAB (glucosidase II alpha subunit)
- GATD3 (glutamine amidotransferase class 1 domain containing 3)
- GOT2 (glutamic-oxaloacetic transaminase 2)
- HNRNPC (heterogeneous nuclear ribonucleoprotein C)
- HNRNPUL2 (heterogeneous nuclear ribonucleoprotein U like 2)
- HOXA5 (homeobox A5)
- HOXA7 (homeobox A7)
- ICAM2 (intercellular adhesion molecule 2)
- ICE2 (interactor of little elongation complex ELL subunit 2)
- IRX3 (iroquois homeobox 3)
- NME2 (NME/NM23 nucleoside diphosphate kinase 2)
- NUCKS1 (nuclear casein kinase and cyclin dependent kinase substrate 1)
- PARP1 (poly(ADP-ribose) polymerase 1)
- PRMT1 (protein arginine methyltransferase 1)
- PRMT5 (protein arginine methyltransferase 5)
- PRPF19 (pre-mRNA processing factor 19)
- SEPTIN9 (septin 9)
- SMYD2 (SET and MYND domain containing 2)
- SOD1 (superoxide dismutase 1)
- TMED10 (transmembrane p24 trafficking protein 10)
- TP53 (tumor protein p53)
- USP11 (ubiquitin specific peptidase 11)
